Organism: Homo sapiens
Source: miEAA, GO Annotations indirect mature

microRNAs (16):
- hsa-miR-30b-5p
- hsa-miR-197-3p
- hsa-miR-215-5p
- hsa-miR-192-5p
- hsa-miR-92b-3p
- hsa-miR-27b-3p
- hsa-miR-30c-5p
- hsa-miR-18a-3p
- hsa-miR-877-3p
- hsa-miR-301a-3p
- hsa-miR-1229-3p
- hsa-miR-21-5p
- hsa-miR-454-5p
- hsa-miR-615-3p
- hsa-miR-142-3p
- hsa-miR-186-5p

microRNA set: procentriole (GO:0120098)
